# tachykinin receptor signaling pathway

Organism: Danio rerio
Source: Gene Ontology annotations
Aspect: biological process
Evidence codes: IEA electronic annotation

A G protein-coupled receptor signaling pathway initiated by tachykinin binding to its receptor on the surface of a target cell, and ending with the regulation of a downstream cellular process. Tachykinin is a short peptide with the terminal sequence (Phe-X-Gly-Leu-Met-NH2).

Genes annotated directly (1):
- tacr2 (tachykinin receptor 2): involved in, IEA

Identifier: GO:0007217
Synonyms: tachykinin signalling pathway
Parent terms: is a G protein-coupled receptor signaling pathway
